Disease: coronary stenosis
Species: Rattus norvegicus
Database: Rat Genome Database disease ontology annotations
Description: Narrowing or constriction of a coronary artery.
Identifier: DOID:4248
Synonyms: coronary artery stenoses; coronary artery stenosis; coronary stenoses
Parent terms: is a coronary artery disease; is a Coronary Disease
Child terms with annotated genes: coronary restenosis (23)
Evidence codes: IDA direct assay; IEP expression pattern; ISO sequence orthology

Genes annotated directly (16):
- Apln (apelin): ISO PMID:19015606
- Cyp2r1 (cytochrome P450, family 2, subfamily r, polypeptide 1): ISO PMID:34262949
- Edn1 (endothelin 1): treatment, ISO PMID:10854676
- Hrh2 (histamine receptor H 2): ISO from CTD PMID:12721106
- Igf1 (insulin-like growth factor 1): IEP PMID:8102103
- Igf1r (insulin-like growth factor 1 receptor): IEP PMID:8102103
- Itgav (integrin subunit alpha V): IDA PMID:11922905
- Lmcd1 (LIM and cysteine-rich domains 1): ISO PMID:32160773
- Mdk (midkine): IDA PMID:10683378
- Myh7 (myosin heavy chain 7): ISO from CTD PMID:12721106
- Nppa (natriuretic peptide A): ISO from CTD PMID:12721106
- Pecam1 (platelet and endothelial cell adhesion molecule 1): ISO PMID:10571959
- Phactr1 (phosphatase and actin regulator 1): susceptibility, ISO PMID:22745674
- Prkce (protein kinase C, epsilon): ISO from CTD PMID:16782078
- Smad2 (SMAD family member 2): ISO from ClinVar PMID:25741868
- Tnfrsf11b (TNF receptor superfamily member 11B): ISO PMID:15569000

Further genes annotated to more specific terms (23):
Tp53, Cxcr3, Ace, Adipoq, Mthfr, Npy5r, Tnf, Spp1, Mbl2, Itgb2, Bche, Cxcl10, Hmox1, Lox, Oaz1, Cdh13, Ahsp, Mmp7, F2r, Mapk1, Ucp3, Mmp3, Myc
